epithelial system
Caenorhabditis elegans, WormBase anatomy annotations

lies within the body wall, in close relation to nervous system and excretory system.

Identifier: WBbt:0005730
Parent terms: is a Organ system
Child terms with annotated genes: epithelial cell (7643); hypodermis (5824); cuticle (29); basal lamina (8)
Further genes annotated only to more specific terms: 9135

Genes expressed here (1):
- tmem-135 (Transmembrane protein 135 homolog): WBPaper00037872

Genes expressed here: WBPaper00041419 (13):
- aha-1 (Aryl hydrocarbon receptor nuclear translocator homolog)
- ama-1 (DNA-directed RNA polymerase II subunit RPB1)
- C29A12.1 (uncharacterized protein)
- ceh-16 (Homeobox protein engrailed-like ceh-16)
- daf-12 (Nuclear hormone receptor HR3;Nuclear hormone receptor family member daf-12)
- egl-27 (Egg-laying defective protein 27;GATA-type domain-containing protein)
- eor-1 (C2H2-type domain-containing protein;Zinc finger protein)
- K09A11.1 (BED-type domain-containing protein)
- lsy-2 (Zinc finger protein lsy-2)
- mml-1 (BHLH domain-containing protein;Protein WBSCR14 homolog)
- npp-11 (Nsp1_C domain-containing protein)
- rcat-1 (C2H2-type domain-containing protein)
- saeg-2 (Suppressor of activated egl-4 protein 2)
